# Mouse 39 Lamp5

Organism: Mus musculus
Source: Enrichr library Allen Brain Atlas 10x scRNA 2021
Set type: marker genes of a cell type
Resource: https://portal.brain-map.org/

Up-regulated or higher (43):
Fut8, Lrrc8b, 4930570B17Rik, Rgs8, Klhl33, Pbx3, Adam10, Tmod3, Homer2, Tbl1x, Tcerg1l, Mthfd1l, Tnfaip8l3, Snd1, Chn2, Acsl1, Lrp8, Grk5, Mrpl45, Phka2, Fryl, Nectin1, Ubr5, Rgs7bp, Igsf11,
Hcfc1r1, Gsto1, Hmbox1, Arhgef37, Pcbp3, Glul, Nrg2, Mir670hg, Hcrtr2, Lrrc4, Adamts3, 4930415C11Rik, Resp18, Prdx2, Rims1, Csdc2, Shtn1, Rgmb

Down-regulated or lower (45):
- Tspan13 (tetraspanin 13)
- Dscam (DS cell adhesion molecule)
- Pgm2l1 (phosphoglucomutase 2-like 1)
- B230209E15Rik (RIKEN cDNA B230209E15 gene)
- Epha6 (Eph receptor A6)
- Mpped1 (metallophosphoesterase domain containing 1)
- Nrg3os (neuregulin 3, opposite strand)
- Ppp2r2b (protein phosphatase 2, regulatory subunit B, beta)
- Pcdh7 (protocadherin 7)
- Aplp1 (amyloid beta precursor like protein 1)
- Grm7 (glutamate receptor, metabotropic 7)
- Epha5 (Eph receptor A5)
- Lrfn5 (leucine rich repeat and fibronectin type III domain containing 5)
- Elavl4 (ELAV like RNA binding protein 4)
- Fut9 (fucosyltransferase 9)
- Cadm1 (cell adhesion molecule 1)
- Kcnq3 (potassium voltage-gated channel, subfamily Q, member 3)
- Psd3 (pleckstrin and Sec7 domain containing 3)
- Cacna2d3 (calcium channel, voltage-dependent, alpha2/delta subunit 3)
- Cadm3 (cell adhesion molecule 3)
- Spag5 (sperm associated antigen 5)
- Grid2 (glutamate receptor, ionotropic, delta 2)
- Sez6l (seizure related 6 homolog like)
- Tenm2 (teneurin transmembrane protein 2)
- Dync1i1 (dynein cytoplasmic 1 intermediate chain 1)
- Srrm3 (serine/arginine repetitive matrix 3)
- Csmd1 (CUB and Sushi multiple domains 1)
- D430041D05Rik (RIKEN cDNA D430041D05 gene)
- Plekha5 (pleckstrin homology domain containing A5)
- Ahi1 (Abelson helper integration site 1)
- Smim48 (small integral membrane protein 48)
- Fgf12 (fibroblast growth factor 12)
- Kcnma1 (potassium large conductance calcium-activated channel, subfamily M, alpha member 1)
- Agbl4 (ATP/GTP binding protein-like 4)
- Syt16 (synaptotagmin XVI)
- Inpp4a (inositol polyphosphate-4-phosphatase, type I)
- Entrep2 (endosomal transmembrane epsin interactor 2)
- Brinp1 (bone morphogenic protein/retinoic acid inducible neural specific 1)
- Gda (guanine deaminase)
- Oxr1 (oxidation resistance 1)
- Cdr1os (cerebellar degeneration related antigen 1, opposite strand)
- Gm20642 (predicted gene 20642)
- Marcks (myristoylated alanine rich protein kinase C substrate)
- Runx1t1 (RUNX1 translocation partner 1)
- Lingo2 (leucine rich repeat and Ig domain containing 2)
